Organism: Homo sapiens
Source: Enrichr library PFOCR Pathways 2023
Set type: genes read from a pathway figure of a published paper
Resource: https://pfocr.wikipathways.org/

Genes (66):
CCL12, HMGB1, BTK, PGLYRP1, CSF2, MAP3K14, MYD88, PTGS2, TNF, IKBKB, MAP3K7, IRF7, IRAK1, CHUK, MUC13, NFKB1, TAB2, CD86, NFKBIL1, MAPK14, UBE2N, IL1R1, TNFAIP3, ELK1, LY86,
TRADD, UBE2V1, MAPK8, FOS, NFKB2, LTA, TRAF6, IRAK4, TOLLIP, CCL2, NFKBIB, MAP2K4, TIRAP, NFKBIA, TAB1, RIPK2, JUN, FADD, MAPK8IP3, CXCL10, EIF2AK2, CD14, MAPK9, RELA, NFRKB,
IRF3, TICAM1, TICAM2, LY96, CD80, CASP8, CSF3, IFNG, NR2C2, HSPA1A, IRAK2, PPARA, PELI1, TNFRSF1A, HSPD1, IFNB1

Set: PMC3767435 F2
Study: PMC3767435
